Transcription factor: SP4 (Sp4 transcription factor) (part 1 of 5)
Species: Homo sapiens
Database: UniBind robust binding sites
Method: ChIP-seq peaks with a well-placed motif match, within 1000 bases of a transcription start site; from most of the collection's experiments

Genes with a site, most supported first (14744):
LINC01409, ENSG00000291215, ENSG00000225880, LINC01128, ENSG00000230021, FAM41C, SAMD11, NOC2L, KLHL17, PLEKHN1, AL645608.7, AGRN, LOC100288175, RNF223, C1orf159, LINC01342, TNFRSF4, ACAP3, PUSL1, INTS11, CPTP, MXRA8, CCNL2, MRPL20-AS1, ANKRD65,
TMEM278, VWA1, ATAD3B, MIB2, AL691432.2, SLC35E2B, NADK, GNB1, GNB1-DT, TMEM52, PRKCZ, PRKCZ-DT, FAAP20, LOC124903824, MORN1, RER1, PEX10, PLCH2, AL139246.1, AL139246.4, PANK4, PRXL2B, ENSG00000289610, MMEL1, MMEL1-AS1,
TTC34, PRDM16, MEGF6, TPRG1L, AL513320.1, TP73, GFOD3P, SMIM1, LRRC47, CEP104, DFFB, C1orf174, LINC01134, KCNAB2, NPHP4, CHD5, RPL22, RNF207, ENSG00000226944, GPR153, ACOT7, HES2, PLEKHG5, ZBTB48, KLHL21,
PHF13, THAP3, DNAJC11, CAMTA1, ENSG00000237436, VAMP3, PER3, ERRFI1, ENSG00000238290, RERE, ENO1, ENO1-AS1, GPR157, H6PD, SPSB1, LINC02606, SLC25A33, TMEM201, PIK3CD, PIK3CD-AS2, CTNNBIP1, LZIC, NMNAT1, AL357140.2, TMEM274P,
UBE4B, PGD, CENPS, CENPS-CORT, AL139424.1, PEX14, CASZ1, TARDBP, SRM, EXOSC10, ENSG00000230337, MTOR, UBIAD1, DISP3, FBXO2, FBXO44, FBXO6, MAD2L2, DRAXIN, AGTRAP, C1orf167, MTHFR, CLCN6, KIAA2013, PLOD1,
MFN2, AL096840.2, MIIP, DHRS3, ENSG00000288927, PDPN, PRDM2, KAZN, TMEM51, TMEM51-AS1, FHAD1, EFHD2, LOC124903852, CASP9, DDI2, TMEM82, FBLIM1, ZBTB17, HSPB7, CLCNKB, FAM131C, EPHA2, ENSG00000291077, CPLANE2, FBXO42,
SZRD1, NECAP2, CROCCP3, NBPF1, CROCCP2, ENSG00000283773, BX284668.6, ENSG00000290122, CROCC, MFAP2, AL049569.1, ATP13A2, ENSG00000288636, SDHB, PADI2, RCC2, ENSG00000290096, ARHGEF10L, IGSF21, ALDH4A1, IFFO2, UBR4, EMC1-AS1, SLC66A1, AKR7A2,
HTR6, TMCO4, OTUD3, VWA5B1, CAMK2N1, ENSG00000289402, MUL1, FAM43B, CDA, MIR6084, DDOST, KIF17, SH2D5, AL663074.1, HP1BP3, EIF4G3, ECE1, NBPF3, ALPL, LINC02596, RAP1GAP, USP48, HSPG2, LINC00339, LINC01635,
ENSG00000289694, CDC42, ENSG00000285752, WNT4, ENSG00000285873, ZBTB40, C1QC, EPHB2, KDM1A, TEX46, LUZP1, HTR1D, HNRNPR, ZNF436, ZNF436-AS1, ASAP3, ID3, RPL11, ELOA, LYPLA2, ENSG00000289835, GALE, HMGCL, FUCA1, PNRC2,
SRSF10, IFNLR1, GRHL3, STPG1, RCAN3, SRRM1, AL445648.1, CLIC4, RUNX3, SYF2, AL031432.4, ENSG00000284657, RSRP1, AL031432.3, TMEM50A, ENSG00000259984, RHCE, MACO1, MAN1C1, SELENON, MTFR1L, AL020996.1, AUNIP, AL033528.2, PAQR7,
STMN1, MIR3917, PAFAH2, PDIK1L, FAM110D, CATSPER4, CEP85, SH3BGRL3, DHDDS, HMGN2, RPS6KA1, ENSG00000289452, ARID1A, PIGV, ZDHHC18, SFN, GPN2, GPATCH3, NUDC, TRNP1, TENT5B, WDTC1, ENSG00000224311, TMEM222, SYTL1,
CD164L2, GPR3, WASF2, LOC105376892, AHDC1, ENSG00000233975, IFI6, FAM76A, AL020997.5, STX12, AL020997.2, PPP1R8, ENSG00000286433, THEMIS2, SMPDL3B, XKR8, AL512288.1, EYA3, SESN2, MED18, PHACTR4, RCC1, SNHG3, TRNAU1AP, SNHG12,
SNORA16A, TAF12, ENSG00000229388, YTHDF2, OPRD1, EPB41, TMEM200B, SRSF4, MECR, MATN1-AS1, LINC01778, SDC3, PUM1, SNRNP40, ZCCHC17, FABP3, SERINC2, HCRTR1, PEF1, ENSG00000235790, AC114488.3, AL354919.2, SPOCD1, PTP4A2, LOC128031832,
KHDRBS1, TMEM39B, AL445248.1, KPNA6, TXLNA, CCDC28B, IQCC, ENSG00000224066, EIF3I, TMEM234, ENSG00000290045, LCK, HDAC1, MARCKSL1, AL109945.1, BSDC1, ENSG00000229259, ENSG00000254553, ZBTB8B, ZBTB8A, RBBP4, TSLIG1, SYNC, AC114489.1, NHSL3,
S100PBP, YARS1, HPCA, RNF19B, ENSG00000278966, AK2, AZIN2, TRIM62, ZNF362, PHC2, ZSCAN20, SMIM12, DLGAP3, TMEM35B, ENSG00000284773, ZMYM6, ZMYM1, ENSG00000271741, SFPQ, ZMYM4, NCDN, KIAA0319L, C1orf216, CLSPN, AGO4,
AGO1, AGO3, AL139286.2, TEKT2, LOC100128093, ADPRS, COL8A2, TRAPPC3, MAP7D1, THRAP3, MNMIP1, EVA1B, STK40, MRPS15, AL596257.1, GRIK3, ZC3H12A, LITATS1, MIR6732, MEAF6, SNIP1, DNALI1, ENSG00000237749, EPHA10, MANEAL,
YRDC, C1orf122, MTF1, INPP5B, FHL3, UTP11, RRAGC, RRAGC-DT, MYCBP, ENSG00000273637, RHBDL2, AKIRIN1, MACF1, BMP8A, PPIEL, PABPC4, HEYL, NT5C1A, HPCAL4, PPIE, BMP8B, LOC101929536, LOC130932201, MYCL, MFSD2A,
CAP1, RLF, ZMPSTE24, ENSG00000259943, COL9A2, SMAP2, ZFP69B, ZFP69B-DT, ZFP69, ZNF684, RIMS3, NFYC, ENSG00000272145, CITED4, CTPS1, ENSG00000204060, HIVEP3, ENSG00000287587, FOXJ3, RIMKLA, ZMYND12, PPCS, CCDC30, PPIH, YBX1,
ENSG00000285728, CLDN19, P3H1, C1orf50, ENSG00000283580, ERMAP, SVBP, ZNF691, ZNF691-DT, ENSG00000288955, SLC2A1, SLC2A1-DT, CFAP144, EBNA1BP2, CFAP57, MIR6733, AL139289.3, CDC20, CDC20-DT, ELOVL1, ENSG00000288772, MED8, SZT2, HYI, HYI-AS1,
PTPRF, KDM4A, ENSG00000284989, ST3GAL3, ENSG00000236200, ARTN, IPO13, ENSG00000288573, DPH2, B4GALT2, CCDC24, SLC6A9, LOC107984948, DMAP1, ERI3, RNF220, TMEM53, ARMH1, RNU5D-1, KIF2C, RPS8, SNORD46, AL592166.1, SNORD55, PLK3,
DYNLT4, ENSG00000290041, RNU5E-6P, PTCH2, ENSG00000226499, EIF2B3, UROD, HECTD3, ZSWIM5, LINC01144, TOE1, MUTYH, TESK2, ENSG00000288208, PRDX1, AKR1A1, NASP, ENSG00000289407, GPBP1L1, KLHL27, MAST2, PIK3R3, POMGNT1, LURAP1, RAD54L,
FAAH, ENSG00000291138, DMBX1, MKNK1, MOB3C, ATPAF1, EFCAB14, CYP4X1, LINC00853, ENSG00000225506, ENSG00000290081, STIL, CMPK1, FOXD2, TRABD2B, SPATA6, BEND5, DMRTA2, AL049637.2, CDKN2C, FAF1, ENSG00000290102, RNF11, EPS15, EPS15-AS1,
OSBPL9, NRDC, RAB3B, BTF3L4, CC2D1B, ORC1, PRPF38A, TUT4, COA7, ZYG11B, ZYG11A, SCP2, CPT2, CZIB, CZIB-DT, MAGOH, MAGOH-DT, GLIS1, NDC1, YIPF1, IFT25, LRRC42, LDLRAD1, TCEANC2, TMEM59,
MIR4781, MRPL37, CYB5R5, SSBP3, TTC4, PARS2, DHCR24, ENSG00000233203, AC096536.2, USP24, PLPP3, PRKAA2, DAB1, OMA1, AL035411.3, MYSM1, JUN, LOC101926907, ENSG00000290013, ENSG00000237352, FGGY, HSD52, HOOK1, CYP2J2, C1orf87,
NFIA, TM2D1, PATJ, ENSG00000271200, USP1, DOCK7, DOCK7-DT, ATG4C, LINC00466, FOXD3, FOXD3-AS1, ALG6, PGM1, CACHD1, RAVER2, JAK1, ENSG00000288804, AK4, DNAJC6, LEPR, LEPROT, DNAI4, MIER1, ENSG00000289394, SLC35D1,
SERBP1, GADD45A, GNG12, GNG12-AS1, DEPDC1, DEPDC1-AS1, LRRC7, LRRC40, SRSF11, ANKRD13C, ANKRD13C-DT, CTH, PTGER3, ENSG00000235079, LRRIQ3, FPGT, FPGT-TNNI3K, CRYZ, TYW3, ACADM, ENSG00000230863, ST6GALNAC3, PIGK, ENSG00000289212, AK5,
ZZZ3, USP33, MIGA1, RNA5SP21, FUBP1, DNAJB4, AC103591.3, ADGRL2, ENSG00000213540, SAMD13, SPATA1, GNG5, CTBS, ENSG00000284882, SSX2IP, MCOLN2, MCOLN3, SYDE2, C1orf52, BCL10, ENSG00000223653, DDAH1, AC092807.3, ZNHIT6, COL24A1,
ODF2L, SH3GLB1, CLCA4-AS1, HS2ST1, SELENOF, LMO4, PKN2, PKN2-AS1, KYAT3, RBMXL1, LRRC8B, AL596214.1, LRRC8C, LRRC8C-DT, ENSG00000271949, LRRC8D, ENSG00000272931, ZNF326, ENSG00000228175, ENSG00000225446, LINC02609, ZNF644, HFM1, CDC7, TGFBR3,
BTBD8, RPAP2, GLMN, EVI5, RPL5, DIPK1A, ENSG00000289544, TMED5, CCDC18, DR1, ENSG00000223745, FNBP1L, BCAR3, MIR760, AL049796.1, GCLM, ARHGAP29, ARHGAP29-AS1, ABCD3, AC118469.2, F3, ENSG00000288736, SLC44A3, SLC44A3-AS1, CNN3,
ENSG00000235501, ALG14, TLCD4, TLCD4-RWDD3, RWDD3, RWDD3-DT, PTBP2, DPYD, SNX7, ENSG00000280040, PLPPR5, PLPPR5-AS1, AGL, SLC35A3, AC118553.1, ENSG00000283761, SLC71A1, ENSG00000288826, TRMT13, SASS6, DBT, ENSG00000230287, CDC14A, EXTL2, SLC30A7,
DPH5, DPH5-DT, S1PR1, ENSG00000225938, RNPC3, RNPC3-DT, PRMT6, NTNG1, SLC25A24, AL359258.2, ENSG00000280186, EEIG2, PRPF38B, ENSG00000290126, STXBP3, GPSM2, CLCC1, WDR47, TMEM167B, TMEM167B-DT, AL356488.2, SCARNA2, ELAPOR1, CFAP276, SARS1,
PSRC1, SORT1, PSMA5, SYPL2, ATXN7L2, CYB561D1, AMIGO1, GNAI3, ENSG00000290117, AMPD2, GSTM2, GSTM3, AHCYL1, STRIP1, LOC105378895, AL160006.1, SLC6A17, KCNC4, RBM15, RBM15-AS1, SLC16A4, LAMTOR5, LAMTOR5-AS1, KCNA3, LRIF1,
AL360270.3, CEPT1, DRAM2, CIMAP3, RAP1A, LOC101928718, DDX20, LINC01750, CTTNBP2NL, WNT2B, MOV10, RHOC, PPM1J, ENSG00000261595, SLC16A1, ENSG00000226419, LRIG2, LRIG2-DT, MAGI3, PHTF1, RSBN1, AL137856.1, DCLRE1B, AP4B1, HIPK1,
HIPK1-AS1, OLFML3, SYT6, TRIM33, DENND2C, NRAS, CSDE1, TSPAN2, NGF, VANGL1, SLC22A15, ATP1A1, CD58, IGSF3, PTGFRN, AL157904.1, TTF2, CD101-AS1, TRIM45, MAN1A2, TENT5C, TENT5C-DT, WDR3, GDAP2, SPAG17,
LOC105378930, WARS2, WARS2-AS1, PHGDH, ZNF697, NOTCH2, ENSG00000274642, AC244453.2, SRGAP2C, RUMY2, RNVU1-23, ENSG00000290735, RNVU1-2A, SRGAP2B, RUMY4, LINC01145, RNVU1-14, AC245014.3, NBPF20, GPHRA, NBPF25P, NUDT17, PIAS3, ANKRD35, ENSG00000244619,
PEX11B, GNRHR2, LIX1L-AS1, RBM8A, ENSG00000280778, ENSG00000289565, LIX1L, AC243547.2, POLR3GL, ANKRD34A, NOTCH2NLA, ENSG00000291242, NBPF12, PRKAB2, ENSG00000180867, AC242426.2, FMO5, CHD1L, BCL9, ACP6, GPHRB, NBPF11, RNVU1-21, MIR5087, RNVU1-1,
RNVU1-2, MIR6077, RNVU1-3, ENSG00000274020, ENSG00000280649, ENSG00000285062, NOTCH2NLB, PDE4DIP, ENSG00000286185, NOTCH2NLC, ENSG00000206828, LINC00869, LOC124904411, H2AC20, H2BC21, SV2A, SF3B4, MTMR11, OTUD7B, VPS45, ENSG00000285184, PLEKHO1, ANP32E, APH1A, C1orf54,
CIART, ENSG00000289041, MRPS21, RPRD2, FALEC, ADAMTSL4, MIR4257, ENSG00000203804, ENSG00000289457, MCL1, LOC107985203, ENSA, LOC112268239, GOLPH3L, ARNT, SETDB1, CERS2, ANXA9, PRUNE1, MINDY1, CDC42SE1, MLLT11, GABPB2, SEMA6C, ENSG00000289288,
LYSMD1, ENSG00000163156, VPS72, PIP5K1A, ZNF687, ZNF687-AS1, PI4KB, AL391069.3, RFX5, RFX5-AS1, SELENBP1, POGZ, CGN, TUFT1, AL365436.2, CELF3, TDRKH, TDRKH-AS1, RORC, THEM4, S100A11, ENSG00000238279, S100A4, S100A2, S100A16,
S100A1, S100A13, CHTOP, ENSG00000271853, AL162258.2, SNAPIN, ILF2, NPR1, SLC27A3, GATAD2B, LOC101928059, DENND4B, ENSG00000289935, CRTC2, SLC39A1, AL358472.4, CREB3L4, RAB13, ENSG00000285641, TPM3, UBAP2L, LTAP1, HAX1, ATP8B2, IL6R,
UBE2Q1, ADAR, KCNN3, PMVK, AL451085.1, PBXIP1, PYGO2, ENSG00000271380, SHC1, MIR4258, FLAD1, ZBTB7B, ENSG00000289103, ADAM15, EFNA4, EFNA4-EFNA3, EFNA3, EFNA1, SLC50A1, TRIM46, MUC1, MTX1, GBA1, ENTREP3, SCAMP3,
CLK2, HCN3, RUSC1, RUSC1-AS1, ASH1L, MSTO1, ASH1L-AS1, AL353807.2, DAP3, YY1AP1, ENSG00000203761, GON4L, SYT11, RIT1, KHDC4, RXFP4, ARHGEF2, ARHGEF2-AS2, LAMTOR2, UBQLN4, LMNA, SEMA4A, SLC25A44, PMF1, PMF1-BGLAP,
PAQR6, TMEM79, SMG5, TSACC, CCT3, MIR9-1HG, MEF2D, ENSG00000289593, IQGAP3, NAXE, BCAN, ENSG00000272068, BCAN-AS2, NES, CRABP2, METTL25B, ISG20L2, MRPL24, HDGF, PRCC, NTRK1, LRRC71, ARHGEF11, ETV3, KIRREL1,
CD1D, ENSG00000227295, DUSP23, SNHG28, LOC124904434, TAGLN2, IGSF9, PIGM, KCNJ10, IGSF8, PEA15, DCAF8, DCAF8-DT, PEX19, VANGL2, F11R, TSTD1, ENSG00000270149, USF1, ENSG00000289121, ENSG00000228917, PFDN2, NIT1, DEDD, USP21,
AL590714.1, PPOX, ENSG00000290115, B4GALT3, TOMM40L, PCP4L1, ENSG00000289141, AL592295.4, AL592295.5, DUSP12, ATF6, ATF6-DT, OLFML2B, UHMK1, UAP1, ENSG00000259788, HSD17B7, NUF2, RGS5, LOC127814295, PBX1, AL356441.1, MGST3, ALDH9A1, ENSG00000215838,
UCK2, TMCO1, FAM78B, LOC112268276, POGK, TADA1, RPS17P6, POU2F1, ENSG00000272205, CD247, AL359962.3, CREG1, MPZL1, Z99943.1, ENSG00000250762, MPC2, DCAF6, GPR161, TIPRL, SFT2D2, ATP1B1, BLZF1, NME7, SLC19A2, Z99572.1,
SELL, KIFAP3, GORAB, GORAB-AS1, FMO4, PRRC2C, VAMP4, METTL13, DNM3, SUCO, PRDX6, PRDX6-AS1, KLHL20, DARS2, CENPL, ZBTB37, GAS5, RC3H1, RC3H1-DT, RABGAP1L, RABGAP1L-DT, CACYBP, LOC105371622, MRPS14, Y_RNA,
KIAA0040, COP1, ASTN1, RASAL2, RASAL2-AS1, C1orf220, ENSG00000273062, ENSG00000289432, FAM20B, ABL2, SOAT1, TOR1AIP1, AL353708.3, CEP350, AL353708.1, QSOX1, LHX4, XPR1, STX6, IER5, ENSG00000289589, AL355482.1, GLUL, RNASEL, RGS16,
DHX9, ENSG00000287808, LAMC1, NMNAT2, SMG7, SMG7-AS1, RGL1, ARPC5, TSEN15, C1orf21, C1orf21-DT, EDEM3, NIBAN1, RNF2, SWT1, TRMT1L, IVNS1ABP, TPR, ODR4, PTGS2, ENSG00000273129, RGS2, RO60, UCHL5, GLRX2,
CDC73, KCNT2, ZBTB41, ENSG00000290127, DENND1B, LHX9, NEK7, ZNF281, KIF14, DDX59, DDX59-AS1, CAMSAP2, KIF21B, AL358473.1, ASCL5, TMEM9, PHLDA3, NAV1, IPO9, IPO9-AS1, SHISA4, LMOD1, TIMM17A, RNPEP, ARL8A,
PTPN7, UBE2T, PPP1R12B, SYT2, KDM5B, ENSG00000228288, AC098934.4, ACTG1P25, ENSG00000291234, RABIF, ADIPOR1, CYB5R1, PPFIA4, ADORA1, ENSG00000234775, LINC01353, ENSG00000288925, BTG2, BTG2-DT, PRELP, ATP2B4, ZC3H11A, ZBED6, SNRPE, ETNK2,
PPP1R15B, ENSG00000288934, PIK3C2B, MDM4, LRRN2, NFASC, AC096675.1, DSTYK, TMCC2, NUAK2, MIR135B, BLACAT1, CDK18, SLC60A1, ELK4, SLC45A3, NUCKS1, RAB29, AC119673.1, SLC41A1, ENSG00000286619, AVPR1B, AVPR1B-DT, RUMY1, SRGAP2,
RASSF5, EIF2D, DYRK3, DYRK3-AS1, PFKFB2, YOD1, CD55, CR2, CR1L, CD46P1, CD46, ENSG00000203709, CD34, LAMB3, G0S2, C1orf74, IRF6, ENSG00000289700, SYT14, ENSG00000203706, HHAT, KCNH1, ENSG00000234233, RCOR3, LINC00467,
ENSG00000287033, SLC30A1, NEK2, NEK2-DT, LPGAT1, LPGAT1-AS1, DTL, INTS7, PPP2R5A, LINC02608, NENF, LOC105372906, AC092803.1, AC092803.4, ATF3, ENSG00000237980, BATF3, NSL1, TATDN3, FLVCR1, FLVCR1-DT, VASH2, ANGEL2, RPS6KC1, PTPN14,
CENPF, KCNK2, KCTD3, RRP15, LYPLAL1, LYPLAL1-DT, SLC30A10, EPRS1, IARS2, RAB3GAP2, MARK1, C1orf115, MTARC2, MTARC1, ENSG00000286231, DUSP10, HHIPL2, TAF1A, TAF1A-AS1, MIA3, BROX, AIDA, DISP1, TLR5, LOC124904522,
SUSD4, TP53BP2, ENSG00000288999, SEPTIN7P13, ENSG00000291068, FBXO28, DEGS1, CNIH4, WDR26, CNIH3, CNIH3-AS2, DNAH14, LBR, ENAH, ENSG00000289602, SRP9, EPHX1, AL591895.1, TMEM63A, LEFTY1, PYCR2, ENSG00000255835, SDE2, ENSG00000289341, H3-3A,
ENSG00000272562, LINC01703, ACBD3, LIN9, PARP1, PSEN2, ENSG00000288674, COQ8A, CDC42BPA, ZNF678, SNAP47, JMJD4, LOC105373289, WNT9A, ARF1, MRPL55, GUK1, GJC2, IBA57, OBSCN-AS1, LOC124904535, TRIM11, AL139288.1, RNF187, ENSG00000279306,
RNA5S11, RNA5SP18, RHOU, RAB4A, RAB4A-AS1, CCSAP, RN7SKP276, NUP133, ENSG00000223635, ABCB10, URB2, TAF5L, GALNT2, ENSG00000224407, PGBD5, LOC124904544, COG2, C1orf198, ENSG00000223393, TTC13, ARV1, FAM89A, TRIM67, GNPAT, FSAF1,
SPRTN, EXOC8, TSNAX, TSNAX-DT, TSNAX-DISC1, ENSG00000287856, DISC1, SIPA1L2, NTPCR, PCNX2, ENSG00000251508, MAP3K21, KCNK1, ENSG00000289305, SLC35F3, LOC124904553, COA6, COA6-AS1, TARBP1, ENSG00000289057, IRF2BP2, LINC01132, RBM34, ENSG00000289114, ARID4B,
GGPS1, TBCE, LOC124904559, B3GALNT2, GNG4, LYST, NID1, ERO1B, EDARADD, LGALS8, LGALS8-AS1, HEATR1, ACTN2, MIR4428, CHRM3, RGS7, LOC124904601, AL359764.2, FH, OPN3, CHML, AL133390.1, EXO1, ENSG00000288723, LOC100420879,
CEP170, AKT3, ZBTB18, ENSG00000289055, ADSS2, CATSPERE, DESI2, COX20, BX323046.2, HNRNPU, BX323046.1, DRC8, ENSG00000272195, AHCTF1, ZNF695, ZNF670-ZNF695, ZNF670, ZNF669, ENSG00000286747, ENSG00000290683, ZNF496, ZNF496-DT, ENSG00000289728, TRIM58, ENSG00000226191,
ENSG00000289367, ZNF672, PGBD2, ZMYND11, ENSG00000233021, DIP2C, WDR37, PFKP, PITRM1, ENSG00000289882, NET1, TASOR2, GDI2, AL596094.1, FBH1, ANKRD16, PFKFB3, PFKFB3-AS1, SFMBT2, ITIH5, KIN, ATP5F1C, TAF3, GATA3-AS1, CELF2,
USP6NL, USP6NL-AS1, ECHDC3, UPF2, DHTKD1, SEC61A2, CAMK1D, CCDC3, OPTN, ENSG00000289266, MCM10, PHYH, SEPHS1, ENSG00000289585, BEND7, ENSG00000227175, FAM107B, CDNF, HSPA14, MSANTD7, SUV39H2, ENSG00000272853, MEIG1, NMT2, ITGA8,
MINDY3, PTER, RSU1, LOC105376435, TRDMT1, VIM, HACD1, STAM, STAM-DT, CACNB2, ARL5B, PLXDC2, LOC124902388, NEBL, ENSG00000231920, LINC02643, MIR1915HG, MIR1915, AL358780.1, MLLT10, DNAJC1, BMI1, AL158211.3, PIP4K2A, MSRB2,
ENSG00000286924, PTF1A, C10orf67, C10orf67-AS1, ARHGAP21, PRTFDC1, AL512598.1, ENSG00000285859, ENKUR, THNSL1, GPR158, MYO3A, LOC101929073, GAD2, PDSS1, SELENOOLP, ENSG00000279212, ABI1, ANKRD26, MASTL, YME1L1, ACBD5, ODAD2, MPP7, ENSG00000282996,
WAC, ENSG00000254635, RNU6-1067P, BAMBI, SVIL-AS1, LOC105376473, SVIL, JCAD, ENSG00000241621, MAP3K8, ENSG00000289874, ZNF438, AL359546.1, ZEB1, ZEB1-AS1, LOC124906892, ENSG00000289412, ARHGAP12, CCDC7, ENSG00000286409, ITGB1, ITGB1-DT, NRP1, PARD3, ENSG00000226386,
CUL2, CREM, AL392046.1, CCNY, ENSG00000271335, FZD8, ZNF248, ENSG00000236514, ZNF25, ZNF25-DT, ZNF33A, HSD17B7P2, ZNF33B, LOC105378268, ENSG00000259869, RET, CSGALNACT2, CSGALNACT2-DT, RASGEF1A, HNRNPF, ENSG00000230555, ZNF487, ZNF239, ZNF485, CAP1P2,
RASSF4, TMEM72-AS1, AL353801.3, DEPP1, ALOX5, MARCHF8, ZFAND4, WASHC2C, ENSG00000290460, NCOA4, GPRIN2, ZNF488, AL591684.1, MAPK8, ARHGAP22, VSTM4, SLC18A3, OGDHL, WASHC2A, WASHC2EP, SGMS1, PRKG1, CSTF2T, DKK1, PRKG1-AS1,
CISD1, UBE2D1, TFAM, PHYHIPL, SLC16A9, CCDC6, RHOBTB1, LOC107984236, LINC00845, TMEM26, TMEM26-AS1, RTKN2, ZNF365, ENSG00000285837, LOC283045, ADO, AC067751.1, EGR2, NRBF2, JMJD1C, JMJD1C-AS1, REEP3, AC022387.2, CTNNA3, SIRT1,
HERC4, HNRNPH3, PBLD, RUFY2, DNA2, SLC25A16, CCAR1, DDX50, KIFBP, VPS26A, HK1, TACR2, TSPAN15, FAM241B, COL13A1, MACROH2A2, AIFM2, TYSND1, SAR1A, PPA1, LRRC20, EIF4EBP2, PALD1, SGPL1, ENSG00000289738,
PCBD1, LINC02622, UNC5B, UNC5B-AS1, SLC29A3, VSIR, PSAP, ENSG00000289592, CHST3, ASCC1, ANAPC16, DDIT4, DDIT4-AS1, DNAJB12, MICU1, MCU, ECD, FAM149B1, DNAJC9, DNAJC9-AS1, MRPS16, ENSG00000227540, ANXA7, USP54, AC073389.1,
POFUT4, ENSG00000279689, CHCHD1, ENSG00000288823, NDST2, ENSG00000272916, CAMK2G, PLAU, VCL, ADK, AP3M1, KAT6B, SAMD8, VDAC2, ZNF503, ZNF503-AS2, ENSG00000272692, AC010997.5, DLG5, ENSG00000233871, RPS24, LINC00856, AC012560.1, ZMIZ1-AS1, ZMIZ1,
PPIF, ZCCHC24, AL512662.2, ENSG00000235924, TMEM254, ENSG00000230091, ANXA11, PRXL2A, TSPAN14, GHITM, CDHR1, CCSER2, AL844892.2, WAPL, WAPL-DT, BMPR1A, AC067750.1, SNCG, ENSG00000271880, ENSG00000272734, AL136982.7, SHLD2, GLUD1, NUTM2A-AS1, LINC00863,
AL138767.1, PAPSS2, ATAD1, CFL1P1, PTEN, KLLN, MLDHR, STAMBPL1, FAS, ACTA2, LIPA, SLC16A12, PANK1, KIF20B, AL157400.3, PCGF5, HECTD2, FGFBP3-AS1, CPEB3, MARCHF5, IDE, KIF11, HHEX, CYP26A1, CEP55,
PLCE1, NOC3L, TBC1D12, SORBS1, ALDH18A1, TCTN3, ENTPD1-AS1, TLL2, TM9SF3, PIK3AP1, LCOR, LOC112268065, ARHGAP19, ARHGAP19-SLIT1, FRAT2, ENSG00000225850, RRP12, AL355490.2, PGAM1, ZDHHC16, EXOSC1, MMS19, UBTD1, HOGA1, ENSG00000249967,
PI4K2A, AVPI1, MARVELD1, ZFYVE27, SFRP5, GOLGA7B, GOLGA7B-DT, R3HCC1L, LOXL4, PYROXD2, HPS1, HPS1-AS1, ENSG00000289758, CNNM1, GOT1, GOT1-DT, SLC25A28, ENSG00000260475, COX15, CUTC, ENSG00000285932, DNMBP, ERLIN1, CHUK, ENSG00000227492,
CWF19L1, BLOC1S2, SCD, ENSG00000231188, OLMALINC, ENSG00000289301, HIF1AN, PAX2, SLF2, AL138762.1, SEMA4G, MRPL43, TWNK, SFXN3, KAZALD1, KAZALD1-DT, TLX1, TLX1NB, LBX1, BTRC, FBXW4, AC010789.2, NPM3, OGA, KCNIP2-AS1,
KCNIP2, ARMH3, HPS6, LDB1, PPRC1, NOLC1, PITX3, GBF1, NFKB2, PSD, FBXL15, CUEDC2, C10orf95-AS1, SLC68A1, ACTR1A, SUFU, TRIM8, ARL3, SFXN2, ENSG00000166272, CYP17A1, AS3MT, CNNM2, LOC107984265, NT5C2,
INA, TAF5, PDCD11, ATP5MK, CALHM2, CALHM3, SH3PXD2A, STN1, SLK, ENSG00000289744, LOC102724351, SFR1, CFAP43, GSTO1, GSTO2, MIR4482, CFAP58, CFAP58-DT, XPNPEP1, ADD3, ADD3-AS1, MXI1, SMNDC1, LOC105378482, DUSP5,
RBM20, PDCD4, ENSG00000203497, SHOC2, BBIP1, ADRA2A, GPAM, TCF7L2, CASP7, NHLRC2, DCLRE1A, ADRB1, CCDC186, MIR2110, AFAP1L2, ABLIM1, ATRNL1, GFRA1, LOC107984273, HSPA12A, ENO4, SHTN1, AC023283.1, EMX2, RAB11FIP2,
CASC2, FAM204A, LINC00867, PRLHR, CACUL1, NANOS1, LINC03036, EIF3A, ENSG00000289126, DENND10, SFXN4, PRDX3, GRK5, ENSG00000228485, RGS10, TIAL1, BAG3, INPP5F, MCMBP, PLPP4, WDR11, WDR11-DT, FGFR2, ATE1, ENSG00000226864,
NSMCE4A, TACC2, HTRA1, ENSG00000285955, FAM24B, C10orf88B, C10orf88, PSTK, IKZF5, ACADSB, HMX3, HMX2, BUB3, CHST15, OAT, LHPP, AL731577.2, ENSG00000289280, CTBP2, EDRF1, EDRF1-DT, AL158835.2, DOCK1, INSYN2A, PTPRE,
MKI67, MGMT, EBF3, C10orf143, GLRX3, FP565171.1, PPP2R2D, BNIP3, JAKMIP3, ENSG00000235010, STK32C, LRRC27, LINC02870, ENSG00000226900, INPP5A, ADGRA1, ENSG00000256925, KNDC1, UTF1, MIR202HG, MIR202, AL592071.1, TUBGCP2, ZNF511, ZNF511-PRAP1,
CALY, FUOM, ECHS1, PAOX, ENSG00000254536, MTG1, BET1L, RIC8A, MIR6743, SIRT3, PSMD13, PGGHG, AC136475.3, SIGIRR, PTDSS2, RNH1, LOC124906938, HRAS, RASSF7, LMNTD2, MIR210, MIR210HG, PHRF1, CDHR5, DEAF1,
EPS8L2, AP006621.4, GATD1, CEND1, SLC25A22, PANO1, PIDD1, RPLP2, PNPLA2, CD151, AP006621.1, TSPAN4, CHID1, TOLLIP, TOLLIP-DT, ENSG00000287935, BRSK2, MOB2, DUSP8, IGF2, INS, TSPAN32, C11orf21, CD81, CD81-AS1,
TSSC4, KCNQ1, TRPM5, CDKN1C, SLC67A1, PHLDA2, NAP1L4, OSBPL5, MRGPRG-AS1, MRGPRE, ZNF195, FAM86GP, ART5, NUP98, PGAP2, RRM1, TRIM21, ENSG00000291144, TRIM68, TRIM6, TRIM6-TRIM34, FHIP1B, CNGA4, CCKBR, SMPD1,
APBB1, TRIM3, RRP8, ILK, AC091564.2, TAF10, TPP1, AC091564.6, DCHS1, MRPL17, ZNF215, AC087280.2, ZNF214, NLRP14, SYT9, PPFIBP2, SYT9-AS1, TUB, TRIM66, RPL27A, DENND2B, AKIP1, SCUBE2, DENND5A, TMEM41B,
ZNF143, ZNF143-AS1, WEE1, ENSG00000289518, SWAP70, LINC02709, SBF2-AS1, SBF2, ADM, RNF141, IRAG1-AS1, CTR9, ZBED5, ZBED5-AS1, GALNT18, ENSG00000286959, USP47, MICAL2, PARVA, TEAD1, RASSF10, ENSG00000254670, BMAL1, ENSG00000290083, BTBD10,
AC021269.3, FAR1, ENSG00000254791, RRAS2, COPB1, PSMA1, PDE3B, CYP2R1, C11orf58, PLEKHA7, ENSG00000290957, RPS13, PIK3C2A, NUCB2, KCNJ11, ABCC8, ENSG00000287898, USH1C, OTOG, KCNC1, SERGEF, HPS5, GTF2H1, LDHA, UEVLD,
SPTY2D1, TMEM86A, PTPN5, ZDHHC13, E2F8, NAV2, ENSG00000270607, HTATIP2, PRMT3, ENSG00000171714, SVIP, AC006299.1, BDNF, KIF18A, METTL15, ARL14EP, ARL14EP-DT, MPPED2, DNAJC24, DCDC1, ENSG00000281880, ENSG00000285283, RCN1, WT1-AS, WT1,
ENSG00000273677, ENSG00000278822, EIF3M, PRRG4, QSER1, DEPDC7, TCP11L1, CSTF3, CSTF3-DT, HIPK3, KIAA1549L, C11orf91, CD59, FBXO3, LINC02722, CAPRIN1, LOC101929918, ABTB2, CAT, PDHX, APIP, CD44, CD44-DT, SLC1A2, SLC1A2-AS2,
FJX1, TRIM44, LDLRAD3, PRR5L, RAG1, TRAF6, ENSG00000280331, API5, TTC17, AC087276.2, HSD17B12, ALKBH3, ENSG00000246250, ACCS, EXT2, CD82, TSPAN18, TP53I11, PRDM11, ENSG00000254427, CHST1, SLC35C1, CRY2, MAPK8IP1, PEX16,
LARGE2, PHF21A, AC116021.1, ENSG00000289990, DGKZ, MDK, CHRM4, AMBRA1, ATG13, HARBI1, ZNF408, ARHGAP1, LRP4, ARFGAP2, PACSIN3, DDB2, NR1H3, MADD, MIR4487, SLC39A13, SLC39A13-AS1, PSMC3, CELF1, PTPMT1, KBTBD4,
NDUFS3, MTCH2, FNBP4, NUP160, PTPRJ, APLNR, CNOT12, AP000781.1, RTN4RL2, AP002893.1, SLC43A1, TIMM10, UBE2L6, SERPING1, CLP1, MED19, TMX2, TMX2-CTNND1, SELENOH, ENSG00000254732, LPXN, ZFP91, ENSG00000255073, GLYATL1, FAM111B,
ENSG00000289635, FAM111A, FAM111A-DT, LOC100422399, DTX4, LINC02739, ENSG00000255139, OSBP, PATL1, STX3, AP000640.1, CCDC86, AP000777.2, VPS37C, TKFC, DDB1, TMEM138, CYB561A3, CPSF7, SDHAF2, ENSG00000256591, LRRC10B, MIR4488, SYT7, LOC101927495,
FADS2, FADS1, FADS3, RAB3IL1, BEST1, FTH1, ENSG00000279491, INCENP, AP002793.1, ASRGL1, AP003306.2, AHNAK, AP001363.2, EEF1G, ENSG00000289562, TUT1, ENSG00000255508, MTA2, ROM1, EML3, B3GAT3, GANAB, INTS5, SNORA57, CSKMT,
ENSG00000255432, C11orf98, LBHD1, UQCC3, BSCL2, HNRNPUL2, HNRNPUL2-BSCL2, ZBTB3, POLR2G, TAF6L, AP001160.2, TMEM179B, AP001160.3, TMEM223, MIR6514, NXF1, STX5, STX5-DT, WDR74, RNU2-2, SLC3A2, SNHG1, SNORD25, SNORD27, SNORD26,
CHRM1, PLAAT3, ATL3, RTN3, ZFTA, SPINDOC, MARK2, RCOR2, NAA40, COX8A, ENSG00000256100, OTUB1, FLRT1, AP000721.2, MACROD1, STIP1, ENSG00000289486, TRPT1, NUDT22, DNAJC4, VEGFB, AP001453.1, FKBP2, LOC114841035, PPP1R14B,
PPP1R14B-AS1, BAD, GPR137, KCNK4, KCNK4-CATSPERZ, ESRRA, PRDX5, TRMT112, CCDC88B, LOC102723878, MIR7155, RPS6KA4, LINC02724, ENSG00000289058, NRXN2, RASGRP2, PYGM, SF1, ENSG00000269038, MAP4K2, MEN1, CDC42BPG, EHD1, ATG2A, PPP2R5B,
BATF2, ARL2, ARL2-SNX15, SNX15, SAC3D1, CDCA5, ZFPL1, VPS51, TM7SF2, AP003068.1, MRPL49, FAU, SYVN1, CAPN1, CAPN1-AS1, CDC42EP2, LOC105369344, DPF2, TIGD3, ENSG00000289231, SLC25A45, NEAT1, ENSG00000278050, ENSG00000278144, AP000769.6,
MALAT1, SCYL1, LTBP3, ZNRD2, ENSG00000260233, FAM89B, ENSG00000290026, KCNK7, MAP3K11, PCNX3, SIPA1, KAT5, RNASEH2C, AP5B1, CFL1, MUS81, EFEMP2, FIBP, CCDC85B, FOSL1, DRAP1, C11orf68, SART1, BANF1, EIF1AD,
GAL3ST3, SF3B2, PACS1, AP006287.2, KLC2, LOC124902694, RAB1B, ENSG00000254762, YIF1A, AP001107.3, ENSG00000289560, RIN1, SLC29A2, PELI3, DPP3, ENSG00000255517, BBS1, ZDHHC24, ACTN3, ENSG00000250105, RBM14, RBM14-RBM4, RBM4, RBM4B, TOP6BL,
SPTBN2, RCE1, LRFN4, PC, KDM2A, ANKRD13D, SSH3, AP001885.2, POLD4, AP003419.2, CLCF1, ENSG00000256514, RAD9A, PPP1CA, TBC1D10C, RPS6KB2, CORO1B, TMEM134, AIP, PITPNM1, NDUFV1, NDUFV1-DT, ENSG00000231793, NUDT8, FAM86C2P,
UNC93B1, ALDH3B1, NDUFS8, GLTC1, TCIRG1, ENSG00000289908, CHKA, ENSG00000255236, C11orf24, LOC105369363, PPP6R3, TESMIN, TPCN2, MYEOV, LTO1, FGF19, FADD, PPFIA1, ENSG00000289074, CTTN, ENSG00000246889, SHANK2, DHCR7, DHCR7-DT, NADSYN1,
FAM86C1P, ENSG00000291186, ALG1L9P, RNF121, XNDC1N, XNDC1N-ZNF705EP-ALG1L9P, NUMA1, LRRC51, LRTOMT, LAMTOR1, ANAPC15, CLPB, PDE2A, ARAP1, STARD10, ATG16L2, ENSG00000285693, FCHSD2, P2RY2, LOC124902709, P2RY6, ARHGEF17, RELT, FAM168A, PLEKHB1,
RAB6A, AP002770.1, MRPL48, PAAF1, COA4, UCP2, AP003717.4, C2CD3, PPME1, P4HA3, P4HA3-AS1, PGM2L1, AP001085.1, MIR548AL, LIPT2, LIPT2-AS1, POLD3, RNF169, SPCS2, XRRA1, ENSG00000255136, TPBGL, ARRB1, GDPD5, SERPINH1,
ENSG00000255326, DGAT2, DGAT2-DT, UVRAG, ENSG00000255507, WNT11, THAP12, GVQW3, EMSY, LRRC32, TSKU, TSKU-AS1, AP003119.3, ACER3, CAPN5, PAK1, AP003680.1, AQP11, RSF1, AAMDC, INTS4, NDUFC2, NDUFC2-KCTD14, USP35, KCTD21,
GAB2, NARS2, TENM4, FAM181B, PRCP, DDIAS, RAB30, RAB30-DT, PCF11, ANKRD42, DLG2, TMEM126B, TMEM126A, CREBZF, SYTL2, PICALM, EED, ENSG00000288809, HIKESHI, PRSS23, FZD4, FZD4-DT, TMEM135, RAB38, CHORDC1,
ENSG00000280367, SLC36A4, SMCO4, TAF1D, BKGD, ENSG00000284057, MED17, PANX1, MRE11, ANKRD49, FUT4, AMOTL1, CWC15, KDM4D, ENDOD1, SESN3, ENSG00000245552, FAM76B, CEP57, MTMR2, CCDC82, JRKL, ARHGAP42, ARHGAP42-AS1, PGR,
ENSG00000282728, CEP126, YAP1, BIRC3, TMEM123, TMEM123-DT, DCUN1D5, MSANTD4, AASDHPPT, KBTBD3, GUCY1A2, ELMOD1, SLC35F2, RAB39A, ACAT1, AP002433.1, NPAT, ATM, C11orf65, POGLUT3, EXPH5, DDX10, ZC3H12C, RDX, FDX1,
ARHGAP20, POU2AF3, LAYN, SIK2, ALG9, CFAP68, FDXACB1, ENSG00000258529, DIXDC1, DLAT, PTS, LINC02762, NCAM1, TTC12, TTC12-DT, HTR3A, ZBTB16, ENSG00000289230, CADM1, AP003174.1, ENSG00000256717, ENSG00000279771, BUD13, BUD13-DT, PAFAH1B2,
ENSG00000254678, SIDT2, TAGLN, PCSK7, RNF214, CEP164, AP000892.1, AP000757.2, FXYD6, FXYD6-FXYD2, IL10RA, SCN4B, MPZL2, ENSG00000280032, KMT2A, TMEM25, TTC36-AS1, ARCN1, PHLDB1, ENSG00000255239, DDX6, AP004609.3, CENATAC, ENSG00000255121, RPS25,
TRAPPC4, ENSG00000283704, SLC37A4, HYOU1, VPS11, LOC124902769, HMBS, H2AX, DPAGT1, ENSG00000289124, C2CD2L, HINFP, ABCG4, DRC12, CBL, MCAM, RNF26, ENSG00000245385, ENSG00000289553, NECTIN1, ENSG00000254854, TRIM29, OAF, TLCD5, TBCEL,
SC5D, UBASH3B, JHY, BSX, HSPA8, AP000926.2, CLMP, GRAMD1B, SCN3B, ZNF202, ENSG00000290080, FYRD1, SPA17, SIAE, NRGN, ENSG00000255045, ESAM, ESAM-AS1, MSANTD2, MSANTD2-AS1, ROBO3, CCDC15, CCDC15-DT, SLC37A2, TMEM218,
ENSG00000289631, EI24, STT3A, ENSG00000149557, CHEK1, ENSG00000288907, HYLS1, CDON, RPUSD4, SIRAL1, FOXRED1, SRPRA, TIRAP, ST3GAL4, GSEC, ETS1, MIR6090, KCNJ5, KCNJ5-AS1, NFRKB, PRDM10, PRDM10-DT, APLP2, ZBTB44-DT, ZBTB44,
ADAMTS15, IGSF9B, AP000911.1, VPS26B, NCAPD3, ACAD8, THYN1, GLB1L3, ENSG00000289399, B3GAT1, B3GAT1-DT, SLC6A12-AS1, SLC6A13, KDM5A, CCDC77, B4GALNT3, WNK1, RAD52, ERC1, AC004803.1, LINC00942, WNT5B, ADIPOR2, DCP1B, AC005342.1,
ENSG00000151067, FKBP4, ENSG00000256030, ITFG2-AS1, ITFG2, ENSG00000258325, FOXM1, RHNO1, TULP3, TEAD4, TSPAN9, AC005865.2, ENSG00000291189, PARP11, CCND2, ENSG00000285901, TIGAR, FERRY3, RAD51AP1, DYRK4, KCNA6, AC006063.4, KCNA5, NTF3, ANO2,
CD9, PLEKHG6, TNFRSF1A, SCNN1A, VAMP1, NCAPD2, MRPL51, GAPDH, IFFO1, NOP2, CHD4, ENSG00000285238, LPAR5, ING4, AC125494.1, ZNF384, ENSG00000289303, COPS7A, ENSG00000288814, MLF2, GPR162, P3H3, USP5, TPI1, LRRC23,
ENSG00000111671, RPL13P5, ENO2, ATN1, PTPN6, EMG1, PHB2, ENSG00000290146, LPCAT3, CLSTN3, AC018653.3, PEX5, AC018653.1, SLC2A3, RPS20P28, FOXJ2, FAM86FP, AC092745.5, RIMKLB, PHC1, AC006581.2, M6PR, LINC00612, A2M-AS1, ENSG00000214826
